Organism: Homo sapiens
Source: Harmonizome dataset Pathway Commons Protein-Protein Interactions
Set type: interacting protein
Association: protein-protein associations from low-throughput or high-throughput protein-protein interaction data
Measurement: association by data aggregation

Genes (15):
- BRCA1 (BRCA1 DNA repair associated)
- CTBP1 (C-terminal binding protein 1)
- ISL1 (ISL LIM homeobox 1)
- LHX4 (LIM homeobox 4)
- LHX9 (LIM homeobox 9)
- LMO3 (LIM domain only 3)
- LMO4 (LIM domain only 4)
- RASIP1 (Ras interacting protein 1)
- RILP (Rab interacting lysosomal protein)
- RLIM (ring finger protein, LIM domain interacting)
- SSBP2 (single stranded DNA binding protein 2)
- SSBP3 (single stranded DNA binding protein 3)
- SSBP4 (single stranded DNA binding protein 4)
- TSNAX (translin associated factor X)
- UBC (ubiquitin C)

Gene set: LDB2
LIM domain binding 2. The protein encoded by this gene belongs to the LIM-domain binding family. Members of this family are characterized by a conserved nuclear localization sequence, an amino-terminal homodimerization domain and a carboxy-terminal LIM interaction domain. These proteins function as adapter molecules to allow assembly of transcriptional regulatory complexes. Genetic association studies suggest functions for this gene in rhegmatogenous retinal detachment and coronary artery disease. Alternative splicing results in multiple transcript variants. [provided by RefSeq, Jan 2015] (NCBI Entrez Gene Database, 9079)
Link: http://www.ncbi.nlm.nih.gov/gene/9079
